Gene set: malignant peripheral nerve sheath cancer cell
Species: Homo sapiens
Database: Harmonizome dataset TISSUES Text-mining Tissue Protein Expression Evidence Scores
Description: A malignant peripheral nerve sheath tumor is a cancerous peripheral nerve sheath tumor. (BRENDA Tissue and Enzyme Source Ontology, BTO_0005316)
Set type: tissue
Association: protein-tissue associations from automated text-mining of biomedical literature
Measurement: association by text-mining

Genes (91):
- NF1 (neurofibromin 1)
- COPRS (coordinator of PRMT5 and differentiation stimulator)
- ATAD5 (ATPase family AAA domain containing 5)
- EVI2A (ecotropic viral integration site 2A)
- RNF135 (ring finger protein 135)
- ADAP2 (ArfGAP with dual PH domains 2)
- PDGFRL (platelet derived growth factor receptor like)
- ILF3 (interleukin enhancer binding factor 3)
- MTOR (mechanistic target of rapamycin kinase)
- KPNB1 (karyopherin subunit beta 1)
- EYA4 (EYA transcriptional coactivator and phosphatase 4)
- SUZ12 (SUZ12 polycomb repressive complex 2 subunit)
- RASA1 (RAS p21 protein activator 1)
- MIR210 (microRNA 210)
- EGFR (epidermal growth factor receptor)
- RALA (RAS like proto-oncogene A)
- RSPO2 (R-spondin 2)
- AURKA (aurora kinase A)
- EYA2 (EYA transcriptional coactivator and phosphatase 2)
- NRG1 (neuregulin 1)
- TPD52 (tumor protein D52)
- EFNA3 (ephrin A3)
- PDGFRA (platelet derived growth factor receptor alpha)
- MIER1 (MIER1 transcriptional regulator)
- TPX2 (TPX2 microtubule nucleation factor)
- ADNP (activity dependent neuroprotector homeobox)
- MIR10B (microRNA 10b)
- IRGM (immunity related GTPase M)
- HMMR (hyaluronan mediated motility receptor)
- MDK (midkine)
- AKT1 (AKT serine/threonine kinase 1)
- KIT (KIT proto-oncogene, receptor tyrosine kinase)
- TP53 (tumor protein p53)
- DHH (desert hedgehog signaling molecule)
- MIR21 (microRNA 21)
- SOX9 (SRY-box transcription factor 9)
- PDGFB (platelet derived growth factor subunit B)
- LIMK1 (LIM domain kinase 1)
- EYA1 (EYA transcriptional coactivator and phosphatase 1)
- CCND1 (cyclin D1)
- DACH1 (dachshund family transcription factor 1)
- ROCK2 (Rho associated coiled-coil containing protein kinase 2)
- MIR223 (microRNA 223)
- OMG (oligodendrocyte myelin glycoprotein)
- ASXL1 (ASXL transcriptional regulator 1)
- PTGER4 (prostaglandin E receptor 4)
- PDCD4 (programmed cell death 4)
- MNT (MAX network transcriptional repressor)
- ERBB4 (erb-b2 receptor tyrosine kinase 4)
- MAP4 (microtubule associated protein 4)
- NRAS (NRAS proto-oncogene, GTPase)
- HGFAC (HGF activator)
- ITGB8 (integrin subunit beta 8)
- CALM3 (calmodulin 3)
- CALM2 (calmodulin 2)
- EREG (epiregulin)
- CALM1 (calmodulin 1)
- ERBB3 (erb-b2 receptor tyrosine kinase 3)
- PTEN (phosphatase and tensin homolog)
- BNIP3 (BCL2 interacting protein 3)
- MIR146A (microRNA 146a)
- IGFBP6 (insulin like growth factor binding protein 6)
- SOCS1 (suppressor of cytokine signaling 1)
- TPT1 (tumor protein, translationally-controlled 1)
- KRAS (KRas proto-oncogene, GTPase)
- CDKN2A (cyclin dependent kinase inhibitor 2A)
- EPGN (epithelial mitogen)
- SIX1 (SIX homeobox 1)
- NECTIN1 (nectin cell adhesion molecule 1)
- VEGFA (vascular endothelial growth factor A)
- COL7A1 (collagen type VII alpha 1 chain)
- ZHX2 (zinc fingers and homeoboxes 2)
- TWIST1 (twist family bHLH transcription factor 1)
- LAMP2 (lysosome associated membrane protein 2)
- BTC (betacellulin)
- NGFR (nerve growth factor receptor)
- GPER1 (G protein-coupled estrogen receptor 1)
- MAP2 (microtubule associated protein 2)
- PROM1 (prominin 1)
- KDR (kinase insert domain receptor)
- BMP4 (bone morphogenetic protein 4)
- HRAS (HRas proto-oncogene, GTPase)
- SOX10 (SRY-box transcription factor 10)
- CD44 (CD44 molecule (IN blood group))
- TAGLN (transgelin)
- EZH2 (enhancer of zeste 2 polycomb repressive complex 2 subunit)
- SGK1 (serum/glucocorticoid regulated kinase 1)
- DDX53 (DEAD-box helicase 53)
- BIRC5 (baculoviral IAP repeat containing 5)
- RAC1 (Rac family small GTPase 1)
- ASCL1 (achaete-scute family bHLH transcription factor 1)
